Organism: Mus musculus
Source: miEAA, miRPathDB GO Biological process mature

microRNAs (1):
mmu-miR-16-5p

microRNA set: lactate biosynthetic process from pyruvate
